RNA metabolic process
Candidozyma auris, Gene Ontology annotations

The cellular chemical reactions and pathways involving RNA, ribonucleic acid, one of the two main type of nucleic acid, consisting of a long, unbranched macromolecule formed from ribonucleotides joined in 3',5'-phosphodiester linkage.

Identifier: GO:0016070
Synonyms: RNA metabolism
Parent terms: is a nucleic acid metabolic process
Child terms with annotated genes: mitochondrial RNA metabolic process (4); tRNA metabolic process (139); RNA catabolic process (27); RNA modification (52); mRNA metabolic process (64); rRNA metabolic process (41); snRNA metabolic process (2); sno(s)RNA metabolic process (1); RNA biosynthetic process (391); RNA decapping (2)
Aspect: biological process
Further genes annotated only to more specific terms: 496
Evidence codes: IEA electronic annotation

Genes annotated directly: acts upstream of or within, IEA (13):
B9J08_000819, B9J08_004736, CJI97_000261, CJI97_000821, CJI97_000824, CJI97_000837, CJI97_003875, CJI97_004331, CJI97_004448, CJI97_004601, CJI97_004716, CJI97_005219, CJI97_005272
